Organism: Sus scrofa
Source: Gene Ontology annotations
Aspect: biological process
Evidence codes: IEA electronic annotation

Genes annotated directly (2):
- FOXD1 (forkhead box D1): involved in, IEA
- TFAP2B (transcription factor AP-2 beta): involved in, IEA

Further genes annotated to more specific terms (22):
GDNF, IRX2, NPHS2, KIF26B, PDGFRA, PKD1, SIX2, PDGFRB, SALL1, HES5, AQP1, CD34, GREM1, SOX9, TCF21, OSR1, IRX1, LHX1, WT1, SMO, LGR4, HES1

GO term: metanephric nephron development
The process whose specific outcome is the progression of a nephron in the metanephros over time, from its formation to the mature structure. A nephron is the functional unit of the kidney.
Identifier: GO:0072210
Parent terms: is a nephron development; part of metanephros development
Child terms with annotated genes: metanephric glomerulus development (8); proximal/distal pattern formation involved in metanephric nephron development (2); metanephric nephron morphogenesis (13)
